# somatostatin receptor activity

Organism: Xenopus tropicalis
Source: Gene Ontology annotations
Aspect: molecular function
Evidence codes: IBA biological aspect of ancestor; IEA electronic annotation

Combining with somatostatin to initiate a change in cell activity. Somatostatin is a peptide hormone that regulates the endocrine system by signaling via G protein-coupled somatostatin receptors. Somatostatin has two active forms produced by proteolytic cleavage: a 14 amino acid peptide (SST-14) and a 28 amino acid peptide (SST-28).

Genes annotated directly (2):
- LOC100498032 (somatostatin receptor type 2): enables, IBA
- sstr3 (somatostatin receptor 3): enables, IEA

Genes annotated directly: enables, IEA; IBA (4):
- sstr1 (somatostatin receptor 1)
- sstr2 (somatostatin receptor 2)
- sstr4 (somatostatin receptor 4)
- sstr5 (somatostatin receptor 5)

Identifier: GO:0004994
Synonyms: GHIH receptor activity; growth hormone-inhibiting hormone receptor activity; somatotrophin release inhibiting factor receptor activity; SRIF receptor activity; SST receptor activity
Parent terms: is a neuropeptide receptor activity
